# lamellipodium

Organism: Homo sapiens
Source: Harmonizome dataset COMPARTMENTS Text-mining Protein Localization Evidence Scores
Set type: cellular component
Association: protein-cellular component associations from automated text-mining of biomedical literature
Measurement: association by text-mining

A thin sheetlike process extended by the leading edge of a crawling fibroblast; contains a dense meshwork of actin filaments. (Gene Ontology, GO_0030027)

Genes (349):
RAC3, RAC1, CDC42, AKT1, CTTN, VASP, PXN, SRC, VCL, FN1, VAV2, PAK1, BAIAP2, DOCK1, WAS, FSCN1, RAPH1, PKN1, ACTR2, CRK, FSCN3, FSCN2, EZR, TIAM1, WASF3,
MCF2, ARHGEF7, RAC2, VAV1, PFN1, ARHGAP31, APBB1IP, PLEK, MSN, ARPC3, NEXN, RDX, ZYX, ELMO2, PFN2, CARMIL1, CORO1B, PFN4, INPPL1, LIMK1, FMN1, VAV3, WASF2, CDH1, PARVB,
WASL, SWAP70, B3GNT6, IQGAP1, FRMD1, SPATA13, SSH1, DIAPH3, CRKL, MYLK, MBTPS1, GSN, FHOD1, ANKRD28, CORO1C, CDH2, ILK, EVL, IQGAP2, NCKIPSD, DGKZ, HGF, B4GALT6, GIT1, ABI1,
GMFG, ACTB, PAK4, ACTG1, TESC, SCYL3, S1PR1, ROCK1, EFS, TPM1, ATP1B1, ARHGAP35, DNM2, ARHGDIA, MYO9B, NCK2, PPFIA1, DOCK5, ARHGAP18, STARD13, ARHGAP1, AKIRIN1, NCKAP1, ARAP3, MYO18A,
ROCK2, LCP2, SEBOX, CYFIP2, ROCK1P1, CD44, NCK1, SLC12A6, WWC2, SLC12A7, TJP1, CD302, SYK, CD82, CTNND1, PLAU, EGFR, CFL1, PLCG1, TMEM97, RHOB, FYB1, SLC25A16, NHSL1, NHSL2,
MAPK4, ARPC2, TIAM2, SASH1, MET, MARCKS, FAT1, PLEKHH2, NGF, ADGRF5, PTPN11, GDNF, WASF1, SEMA3A, EFHD2, PTPN12, ARF6, NRP1, COMMD5, TRIP10, SMURF1, BCAR3, BCAR1, ARHGEF10L, KPTN,
FLNA, ITGB1BP1, CARMIL2, DIAPH1, PALLD, EPS8, MMP9, IGF2BP1, CSF1, IGF1, FAM215A, BAIAP2L1, VAMP3, GRB2, PLS3, CBL, JUN, MIR197, LAMB2, NEBL, MYO10, PTK2, RALGDS, PLXNB1, RND1,
CDH5, CHN1, NECTIN1, SLC41A2, ITGB6, CDC42BPA, HECTD1, ARHGEF25, GRB7, ERBB2, ITGA4, HCLS1, ITGB1, ARHGEF6, ITGB5, ARHGEF16, SRGAP3, CTNNA1, ACTA1, MSH6, MYL12A, NPHS1, GIT2, SRF, ITGB2,
AMPH, WDR44, VEGFA, F2R, INPP5A, MMP2, RIN2, LMCD1, MAPK8, SH2D5, ARHGEF26, PI3, INPP5D, CDKN2A, PHLDB1, MTSS1, APBB1, ARHGEF10, PLD2, MAP4K4, FYN, CD2AP, CSK, ACTR3, GAS6,
TRPV4, TNFAIP1, PACSIN2, EFNB3, RET, PHACTR4, NRG4, SMPX, CCR10, USE1, PLEK2, ICAM1, LGALS8, PHLDB2, MEGF10, MMP14, DOCK2, CCDC88A, ARHGEF2, DVL3, DBNL, PTGER1, RHOQ, CALM2, CALM3,
CALM1, MCF2L, ITGB3, FGD3, HACE1, MOB1B, RHOBTB1, ITGB4, FGD4, EIF5A2, CCDC88C, NHERF1, ITGB7, NAV3, WNT5A, PSTPIP1, ITGB8, TGFB1, RAPGEF1, DPYSL3, IGSF5, TSSK6, FLNB, PODXL, HDAC6,
DGKG, HRAS, TRIM2, CDH11, PTPRD, CPVL, FAT3, LGALS3, PKD1, CXCR2, VPS26B, CLASP1, BIN3, FPR1, PARD6A, ICOS, AJUBA, EFNB2, LYPD3, TMOD2, MYH2, MPDZ, PDGFRB, PIAS3, EPHA2,
LAMTOR1, GAS7, DGKA, FMNL3, PRKD1, SPHK1, INSR, PTPN18, STAT3, TRIM44, DUSP11, RHOF, RSU1, GRP, EPHB2, STX4, CCR4, ALKBH2, NEDD9, CAPN6, MAZ, AQP9, KNG1, RALA, FGD1,
KIRREL1, SEMA3F, DACT2, FXYD5, CXCL12, GPR50, MYO5A, LIMK2, MOB1A, MAGED1, CRIP2, MYH9, LCP1, CAP1, VAMP4, RBPJL, AQP1, FGF7, CCND1, DGKB, PTK7, DOCK8, RCC2, SGMS2
